# Subparafascicular area

Organism: Mus musculus
Source: Enrichr library Allen Brain Atlas
Set type: genes expressed above or below the brain average in a brain structure
Resource: http://www.brain-map.org/

Up-regulated or higher (301):
Ece2, Th, Calb2, Frmd4a, C9ORF117, Bdnf, Il18rap, Tecta, Adamts2, Zfp592, Asb4, Plcxd2, Neurl3, Slc7a13, Scube2, Srp72, Nudt4, Scgb1a1, Gbx2, Grem2, Mast1, Nhlrc2, Pfdn5, Fgf16, Epha8,
Lrrc8b, ZNF23, Adra2b, Ndc80, Slitrk6, Cdc6, Itgad, Rgs16, F2r, Snx31, Sox2, Lrfn5, Hexd, Rusc2, Slc5a9, Etfa, Tent5d, Chst3, Baiap3, Hus1, Sephs1, Dcstamp, Tm4sf20, Spats2l, Mesd,
Oprm1, Rcn2, Epha1, Gpr153, Gys2, Plagl1, Fgf7, Oxnad1, C5ORF51, Sulf1, Itih3, Mcrip1, Zfp92, Ltbp1, Prdx4, Gli1, Nr2e1, Cpne7, Slc26a9, Tafa5, Castor2, Ankrd23, Apcs, Lhfpl3, Tmem163,
Abhd16b, Lrrc24, Cradd, Dync1li1, Ubr4, Cachd1, Krtap15-1, Slc25a17, Cd320, C22ORF23, Ccdc157, Rgma, Ntng1, Eef1g, Glce, Ttc19, Rgs10, Lbr, Il4ra, Caskin1, Erp44, Gc, Sec24d, Cpsf1, Vapb,
Dpysl5, Cemip2, Scg2, Ring1, Fzd9, Zmym3, Ccndbp1, Rad23b, Hyou1, Shc3, Sh2d7, C17ORF80, Kremen2, Dync2h1, Cib3, Grid2ip, Camk2d, Sav1, Sidt2, Rimklb, Lypd6, C17ORF74, Stmn1, Sult1c2, Rfx7,
Maob, Fam149a, Pgk2, Cdh24, Pnoc, Dnai3, Polk, Prmt2, Urm1, Elavl2, Fryl, Carmil3, Cbln4, Ap2a2, Ralyl, Pum1, Ramp3, Adcyap1, Mgst3, Xylt2, Ebf3, Axin2, KIAA1024L, Rcn1, Pglyrp3,
Cxcl5, Gnl3l, Ccdc82, Slc29a1, Arhgap6, Ly75, Cfap100, Gss, Bbx, Zdhhc22, Lhfpl2, Plod2, Zcchc12, Gng3, E4f1, Dohh, Tcf7l2, Pltp, Osbpl5, Ecel1, Nr0b2, Spint1, Inhba, B3gnt7, Gpc3,
Hmgn1, Armcx1, Colgalt1, Alk, Cbln2, Adgra1, Zwilch, Oprd1, Nenf, Fcgr2b, Scrn1, C2ORF88, Adgrf1, Epas1, Hlf, Tph1, Ints8, Nap1l5, Ccl4, Rims2, Gabra4, Cib2, Lrtm2, Hspbp1, Sh3d19, Exosc10,
Zfp423, Mrgprd, Shisal1, Hdac8, Bbs4, FAM127C, Larp7, Rprm, Aldoc, Ascl1, Pm20d2, Asl, Tdp1, Imp4, Zfp639, Nudt18, Nphs1, Fdxacb1, Mlycd, Spsb3, C14ORF166, C17ORF98, Dpep2, Ubr7, Akr1e1,
Morf4l1, Timd4, Cdh13, Cd83, Akirin1, Wwp2, Gdpd2, Zfp428, C14ORF119, Abhd12b, Itm2b, Galk2, Cep295nl, Snx33, Ppp1r11, Cspp1, Timp3, Glra3, NAT6, Slc22a16, Rtp1, Spag4, Ywhaq, Shisa9, Dipk1c,
Gjd4, Il5, Terf2, Ppp1r16a, Oxsr1, Ddc, Nmnat2, Rnft2, Ifitm3, Spock1, Tox, Twist2, Ngb, Nxph1, Plekhg1, Creg1, Spaca7, Cxcr4, Usp29, Notch4, Hmx3, C9ORF142, Hoxb8, Nin, Ankrd34c,
C15ORF26, Rxfp3, Slc25a37, Ptchd1, Txndc8, Acot13, Pstpip1, Ubap2, Lypd6b, Chrnb2, Slc11a1, Il12a, Snx29, Lss, C2ORF68, Slc10a5, Myo3a, Sdc2, Colec10, Itln1, Abhd8, Prdm9, Lsm1, Arhgap19, Mef2a

Down-regulated or lower (300):
Acer3 Acsm4 Acsm5 Actrt2 Adam11 Adamts7 Adcy3 Adgrg7 Adra2a Adrb2 Ahdc1 Alox12 Alox12b Ankdd1b Ankle1 Aox1 Apoa2 Apoa4 Apob Apobec4 Arhgef26 Art3 Arv1 Asf1b B3galt4
Babam2 Bcl2l10 Bcr Best2 Bloc1s3 Bola3 Borcs5 C11ORF74 C16ORF74 C16ORF78 C16ORF93 C19ORF18 C19ORF40 C1ORF106 C1ORF162 C1ORF194 C1ORF35 C1ORF50 C1ORF53 C1ORF68 C20ORF24 C2ORF54 C2ORF76 C8b C8ORF33
Ca7 Cabp2 Cav3 Cbln3 Cbx2 Ccdc34 Cd164l2 Cd209b Cd70 Cd8a Cdh23 Cdh26 Cela1 Cep57l1 Cib1 Ciita CLCA4 Cldn23 Clec10a Cnot6 Cntf Cplx4 Crem Cry1 Crygb
Csad Cyb5d2 CYP4A11 Ddx46 DEFB116 Dhdh Dhrs7 Dhrs9 Diaph3 Dio3 Dmrt2 Dnai2 Dppa5a Dse Dtx3l Duoxa2 Dusp29 Edn2 Eif1ad Enpep Esco2 Evpl Eya2 Fabp6 Fam162b
Fam98a Fetub Foxf1 Foxs1 Ganc Garin1b Gata4 Gdnf Ghdc Gmppb Gp6 Gphb5 Gpn3 Gpr143 Gpr152 Gpr34 Gpx6 Grpel2 Guca2a Hao1 HLA-A Hnrnpa2b1 Hoxd4 Hycc2 Ibsp
Icam4 Ido2 Ifi204 Ifnk Ift54 Ikzf2 Il17rd Il36g Immp2l Irak3 Irf2 Itpripl1 Kcna10 Kcnk6 Kctd19 Kif9 Klhdc7a Klhdc8b Klhl15 Kpna7 Krt20 Krt25 Krt34 Krt39 Lclat1
Lcmt2 Lcorl LOC646862 LOC728763 Lpar5 Lrrc18 Lyzl4 Macrod1 Map3k13 Mapkapk3 Mblac2 Mei1 Mfsd2b Mfsd8 Mgam Miox Mmp19 MMP23B Mmrn1 Mocos Mrpl24 Mrpl52 Mrpl55 Myo1e Myo5b
Myoc Myorg Mzt1 Necap2 Neu2 Nfkbib Nfxl1 Nlrx1 Nox3 Npl Oc90 Ocstamp Odad4 Or13g1 Or1l8 Ostf1 Pals2 Papolb Pcdhga7 Pdia2 Pdzrn3 Pebp4 Pfn4 Pgap3 Pgd
Pgm5 Pkd1l3 Pla1a Pla2g2d Plekhg4 Plpp5 Plscr1 Pofut1 Ppil4 Ppp2r1b Prkd2 Prox2 Prss27 Pskh1 Psmb8 Psmd10 Pspn Qpct Rab3d Rangrf Rassf7 Rfc2 Rin3 Rpgrip1l Rps18
Rps20 RPS4Y1 Serpina5 Sertad1 Sf3b5 Sh3bgrl Slc15a5 Slc16a8 SLC22A25 Slc25a45 Slc30a8 Slc34a3 Slc6a19 Slc6a2 Slfnl1 Snupn Sox6 Spata21 Spty2d1 Srd5a2 Sult2b1 Taar2 Tab3 Tbx19 Tdrd3
Tgm1 Thoc2 Tktl2 Tlr3 Tm9sf1 Tmbim4 Tmc5 Tmem107 Tmem140 Tmem218 Tmem225 Tmem37 Tmie Tnni3k Tomm40 Tppp2 Tprkb Trim36 Trim54 Trim55 Tst Ttc28 Ttc36 Ttc38 Ttc9b
Tube1 Uba1 Ubac1 Ube2d2a Ube2r2 Vasn Vegfc Vps13c Vsx1 Wdr64 Wrn Xaf1 Xpot Xylb Zbtb11 Zbtb26 Zbtb35 Zc3hc1 Zdhhc19 Zfp14 Zfp691 Zfp711 Zfp775 ZNF184 Zng1
